PMC6188467 F1
Homo sapiens, Enrichr library PFOCR Pathways 2023

Study: PMC6188467
Set type: genes read from a pathway figure of a published paper
Resource: https://pfocr.wikipathways.org/

Genes (29):
- MET (MET proto-oncogene, receptor tyrosine kinase)
- IL20RB (interleukin 20 receptor subunit beta)
- IFNK (interferon kappa)
- GH2 (growth hormone 2)
- LTA (lymphotoxin alpha)
- MPL (MPL proto-oncogene, thrombopoietin receptor)
- EDAR (ectodysplasin A receptor)
- KDR (kinase insert domain receptor)
- LEP (leptin)
- IL6ST (interleukin 6 cytokine family signal transducer)
- LIFR (LIF receptor subunit alpha)
- FAS (Fas cell surface death receptor)
- PRLR (prolactin receptor)
- INHBE (inhibin subunit beta E)
- CXCL2 (C-X-C motif chemokine ligand 2)
- LEPR (leptin receptor)
- TPO (thyroid peroxidase)
- IL21 (interleukin 21)
- EDA (ectodysplasin A)
- AMH (anti-Mullerian hormone)
- INHBB (inhibin subunit beta B)
- CXCL3 (C-X-C motif chemokine ligand 3)
- IL9 (interleukin 9)
- TNF (tumor necrosis factor)
- BMP2 (bone morphogenetic protein 2)
- FLT4 (fms related receptor tyrosine kinase 4)
- FLT3 (fms related receptor tyrosine kinase 3)
- PRL (prolactin)
- IL4 (interleukin 4)
